# decreased protein localization to Golgi apparatus, with protein mislocalized to endoplasmic reticulum

Organism: Schizosaccharomyces pombe
Source: PomBase single-locus phenotype annotations

A cell phenotype observed in the vegetative growth phase of the life cycle in which the localization of a protein to the Golgi apparatus is decreased, and the protein is present in the endoplasmic reticulum instead.

Genes whose perturbation gives this phenotype (8):
- dsc1 (ubiquitin-protein ligase E3): dsc1delta (deletion, microscopy) PMID:25918164; dsc1-1 (partial_amino_acid_deletion, Not assayed or wild type, microscopy) PMID:25918164
- dsc3 (protein dsc3): dsc3delta (deletion, microscopy) PMID:25918164
- dsc4 (DSC E3 ubiquitin ligase complex subunit Dsc4): dsc4delta (deletion, microscopy) PMID:25918164
- gpp74 (VPS74p family protein): vps74+ (wild_type, Overexpression, Epitope-tagged protein immunolocalization experiment data) PMID:32918581
- mga2 (IPT/TIG ankyrin repeat-containing transcription regulator): mga2delta (deletion, microscopy) PMID:28202541
- sar1 (Arf family GTPase SAR1): sar1-1 (amino_acid_mutation, Not assayed or wild type, Electrophoretic mobility shift assay data) PMID:11839792; sar1-1 (amino_acid_mutation, Not assayed or wild type, microscopy) PMID:11839792
- spo14 (GDP/GTP exchange factor Spo14): spo14-7 (amino_acid_mutation, Not assayed or wild type, microscopy) PMID:12631727
- ubc4 (ubiquitin-conjugating enzyme Ubc4): ubc4-P61S (amino_acid_mutation, Not assayed or wild type, microscopy) PMID:25918164

Identifier: FYPO:0003935
Synonyms: decreased protein localisation to Golgi apparatus, with protein mislocalised to endoplasmic reticulum; decreased protein localization to Golgi apparatus, with protein mislocalized to endoplasmic reticulum during vegetative growth; decreased protein localization to Golgi apparatus, with protein mislocalized to ER; reduced protein localization to Golgi apparatus, with protein mislocalized to endoplasmic reticulum
Parent terms: is a decreased protein localization to Golgi apparatus
